negative regulation of Golgi to plasma membrane protein transport (GO:0042997)
Rattus norvegicus, miEAA, GO Annotations indirect mature

microRNAs (1):
- rno-miR-138-5p
